# positive regulation of kidney smooth muscle cell differentiation (GO:2000358)

Organism: Homo sapiens
Source: miEAA, GO Annotations indirect mature

microRNAs (19):
hsa-miR-1292-3p hsa-miR-1471 hsa-miR-147a hsa-miR-1913 hsa-miR-223-5p hsa-miR-297 hsa-miR-324-3p hsa-miR-335-5p hsa-miR-4313 hsa-miR-4781-3p hsa-miR-548az-5p hsa-miR-548t-5p hsa-miR-567 hsa-miR-595 hsa-miR-6818-5p hsa-miR-6867-5p hsa-miR-6882-3p hsa-miR-6887-3p hsa-miR-7108-3p
